# Kidney Function - Ascending Limb of The Loop of Henle

Organism: Mus musculus
Source: PathWhiz, Enrichment Map gene sets
Note: members projected from human orthologs

Genes (9):
Atp1a1, Atp1a2, Atp1a3, Atp1b1, Atp1b2, Atp1b3, Clcnkb, Slc12a1, Slc12a6

Identifier: PW122277
